Phenotype: brain morphogenesis
Species: Danio rerio
Database: ZFIN single-gene phenotypes, by affected structure or process
Description: The process in which the anatomical structures of the brain are generated and organized. The brain is one of the two components of the central nervous system and is the center of thought and emotion. It is responsible for the coordination and control of bodily activities and the interpretation of information from the senses (sight, hearing, smell, etc.).
Identifier: GO:0048854
Parent terms: is a animal organ morphogenesis; part of brain development
Child terms with annotated genes: forebrain morphogenesis (10)
Aspect: biological process

Genes whose perturbation gives this phenotype (11):
- atl: (disrupted) atl<ty86a/ty86a> ZDB-PUB-970210-17; (disrupted) atl<tc234b/tc234b> ZDB-PUB-970210-17; (disrupted) atl<tg1b/tg1b> ZDB-PUB-970210-17; 1 more
- camk2n2a (calcium/calmodulin dependent protein kinase II inhibitor 2a): (disrupted) WT + MO1-camk2n2a + MO4-tp53 ZDB-PUB-101011-53
- camk2n2b (calcium/calmodulin dependent protein kinase II inhibitor 2b): (disrupted) WT + MO1-camk2n2b + MO4-tp53 ZDB-PUB-101011-53
- crppa (CDP-L-ribitol pyrophosphorylase A): (arrested) WT + MO1-crppa ZDB-PUB-120424-27
- lgi1b (leucine rich glioma inactivated 1b): (decreased process quality) WT + MO1-lgi1b ZDB-PUB-111117-19
- mkxa (mohawk homeobox a): (process quality) WT + MO1-mkxa + MO4-tp53 ZDB-PUB-091221-25; (process quality) WT + MO2-mkxa ZDB-PUB-091221-25
- pcdh19 (protocadherin 19): (disrupted) WT + MO2-pcdh19 ZDB-PUB-090727-4
- pgap3 (post-GPI attachment to proteins phospholipase 3): (disrupted) AB + MO1-pgap3 + MO4-tp53 ZDB-PUB-200731-13
- upf3a (UPF3A regulator of nonsense mediated mRNA decay): (process quality) TU + MO1-upf3a ZDB-PUB-090511-1
- vwc2 (von Willebrand factor C domain containing 2): (decreased process quality) WT + MO1-vwc2 ZDB-PUB-170428-4; (decreased process quality) WT + MO2-vwc2 ZDB-PUB-170428-4
- wdr73 (WD repeat domain 73): (disrupted) WIK + MO1-wdr73 ZDB-PUB-150416-6

Further genes annotated to more specific terms (10):
fgf3, gli1, gli2a, gli2b, gli3, mych, ndr2, tcf7l1a, wnt11f2, zic1
